# Short upper lip

Organism: Homo sapiens
Source: DisGeNET, all sources
Class: Finding

Score 0.1 to 0.3 (12):
AMPD2, ATRX, CTBP1, FGFR2, GRIA3, LETM1, WHCR, NSD2, FIG4, CPLX1, FGFRL1, VAC14

UMLS: C1848977
